Organism: Mus musculus
Source: miEAA, miRBase Seed family mature

microRNAs (1):
mmu-miR-322-3p

microRNA set: AACAUGA
